# DUX4 (double homeobox 4)

Organism: Homo sapiens
Source: TFLink, small-scale evidence

Targets (1):
- HEY1 (hes related family bHLH transcription factor with YRPW motif 1): inferred by curator [TRRUST]; PMID 24278031, 29087512
